# neurodevelopmental disorder with variable motor and speech impairment

Organism: Xenopus laevis
Source: Alliance of Genome Resources disease annotations
Evidence codes: IEA electronic annotation

An autosomal dominant intellectual developmental disorder characterized by delayed psychomotor development and hypotonia apparent from early infancy, resulting in feeding difficulties, ataxic gait or inability to walk, delayed or absent speech development, and impaired intellectual development that has material basis in heterozygous mutation in the DHX30 gene on chromosome 3p21.

Associated genes (2):
- dhx30.S (DEAH-box helicase 30 S homeolog): implicated via orthology, IEA based on DHX30 (Hsa)
- dhx30.L (DEAH-box helicase 30 L homeolog): implicated via orthology, IEA based on DHX30 (Hsa)

Identifier: DOID:0070756
Synonyms: DHX30-RELATED CONDITION; NEDMIAL
Parent terms: is a autosomal dominant intellectual developmental disorder; is a language disorder
